Disease: Completed Suicide
Species: Homo sapiens
Database: DisGeNET, all sources
UMLS: C0852733
Class: Mental or Behavioral Dysfunction

Score below 0.1, mostly text-mined (33):
TPH2, BDNF, FKBP5, ACE, HTR1A, MAOA, NTRK2, SLC6A4, ACP1, CDH9, CDH10, GAD1, GAD2, SP110, LSAMP, MTHFR, NGFR, NOS1, OXTR, REN, STAR, TPH1, WFS1, YWHAE, SUCLA2,
NRXN1, SIRT1, DISC1, FTO, AGBL2, APH1B, PPP1R1B, PSORS1C3
